Organism: Homo sapiens
Source: Harmonizome dataset HMDB Metabolites of Enzymes
Set type: metabolite
Association: protein-metabolite associations by manual literature curation
Measurement: association by literature curation

Genes (34):
APOA1, APOA4, APOA5, APOB, APOC3, APOE, CD36, CEL, CES1, CETP, CPT1A, CPT1B, CPT2, DGAT1, DGAT2, LIPA, LIPC, LIPE, LIPF, LIPG, LPL, MGLL, MOGAT1, MOGAT2, MOGAT3,
MTTP, P4HB, PLB1, PNLIP, PNLIPRP1, PNLIPRP2, PNPLA3, PNPLA4, SLC27A1

Gene set: TG(24:1(15Z)/16:1(9Z)/18:4(6Z,9Z,12Z,15Z))
Link: http://www.hmdb.ca/metabolites/HMDB52055
